Organism: Homo sapiens
Source: GenCC gene-disease validity submissions

Genes (1):
- DKC1 (dyskerin pseudouridine synthase 1): limited (unknown, Natera)

Disease: cataracts, hearing impairment, nephrotic syndrome, and enterocolitis 1
Identifier: MONDO:0958178
